Organism: Aspergillus nidulans FGSC A4
Source: Gene Ontology annotations
Aspect: molecular function
Evidence codes: IBA biological aspect of ancestor; IEA electronic annotation

Genes annotated directly (1):
- htz1 (histone H2AZ): enables, IEA

Genes annotated directly: enables, IBA (5):
ANIA_00310, ANIA_01219, ANIA_04239, ANIA_05598, cbfA

Further genes annotated to more specific terms (3):
- ANIA_03834 (uncharacterized protein)
- hhoA
- ANIA_02278 (putative RSC complex subunit (Sth1))

GO term: chromatin DNA binding
Binding to DNA that is assembled into chromatin.
Identifier: GO:0031490
Parent terms: is a DNA binding; is a chromatin binding
Child terms with annotated genes: nucleosomal DNA binding (3)
